# Posterior predominant subcortical band heterotopia

Organism: Homo sapiens
Source: Human Phenotype Ontology gene annotations

Longitudinal bands of gray matter located deep to the cerebral cortex and separated from it by a thin layer of normal appearing white matter visible along the occipital cortex.

Genes with this phenotype in their diseases (1):
- CEP85L (centrosomal protein 85L): lissencephaly 10 (OMIM:618873, 9/13)

Identifier: HP:0032411
Synonyms: Occipital subcortical band heterotopia; Subcortical band heterotopia posterior predominant
Parent terms: is a Subcortical band heterotopia
